Organism: Rattus norvegicus
Source: Gene Ontology annotations
Aspect: biological process
Evidence codes: ISO sequence orthology

Genes annotated directly (1):
- Trem2 (triggering receptor expressed on myeloid cells 2): involved in, ISO

GO term: negative regulation of triglyceride storage
Any process that decreases the rate, frequency or extent of sequestering of triglyceride. Triglyceride sequestration is the process of binding or confining any triester of glycerol such that it is separated from other components of a biological system.
Identifier: GO:0010891
Synonyms: negative regulation of sequestering of triacylglycerol; negative regulation of sequestering of triglyceride; negative regulation of triglyceride sequestration
Parent terms: is a negative regulation of lipid storage; is a regulation of triglyceride storage
Regulates: negatively regulates triglyceride storage
